PFOCR Pathway Figure Associations 2024
Organism: Homo sapiens
Source: Harmonizome
Sets of genes/proteins extracted from pathway figures in research publications using optical character recognition, updated for 2024

APC, CTNNB1, IMPACT, LRP5, LRP6 (PMC11019464__F2; Chemoprophylaxis of precancerous lesions in patients who are at a high risk of developing colorectal cancer (Review) (Pathway Figure Optical Character Recognition, ))
GATA6, GRB2, NANOG, SOX2, ZFP42 (PMC1636849__F8; Schematic summary of the signaling pathway leading to Nanog repression (Pathway Figure Optical Character Recognition, ))
CA14, TAB2, TLR2, TOE1 (PMC2529314__F8; Over-representation of Toll-like receptor signaling pathway genes (Pathway Figure Optical Character Recognition, ))
BCR, CD40, LTBR, RELB, TRAF3 (PMC2975941__F2; Classical and non-canonical NFKB pathways (Pathway Figure Optical Character Recognition, ))
FADD, IRF3, TRAF3, TRAF6 (PMC2662295__F5; TRAF6- and MEKK1-mediated signal for IFNB production in the RLH/IPS-1 signaling pathway (Pathway Figure Optical Character Recognition, ))
LRP1, MDK, MGP, MSC, SPP1 (PMC11187922__F9; The main findings in this study (Pathway Figure Optical Character Recognition, ))
AHR, KEAP1, SOD2 (PMC10272955__F8; Graphical summary of the signaling pathway that mediates fenofibrate (FF)-induced cytoprotection against cisplatin toxicity (Pathway Figure Optical Character Recognition, ))
EGF, EGFR, GRB2 (PMC2909029__F2; A possible mechanism for the inhibitory effect of p66Shc on mitogenic signaling (Pathway Figure Optical Character Recognition, ))
BRCA1, HDAC3, SIRT1, SIRT7, TRIM66 (PMC10310986__F5; Histone post-translational modification and the DNA damage response (Pathway Figure Optical Character Recognition, ))
ASMT, DBH, TH (PMC10742434__F1; Gut microbiota–host interplays in tryptophan and tyrosine metabolism, which affect mood and emotional states (Pathway Figure Optical Character Recognition, ))
SLN (PMC1183420__F1; Simplified 13-hydroxylation pathway of GA biosynthesis in vegetative tissue of pea (Pathway Figure Optical Character Recognition, ))
G6PD, GCLC, GCLM, PRX, TXNRD1 (PMC2933570__F1; Coordinated upregulation of cytoprotective genes occurs as a result of Nrf2 activation (Pathway Figure Optical Character Recognition, ))
IL13RA1, IL13RA2, STAT6 (PMC10967338__F4; IL13RA1/IL4RA JAK-STAT6 pathway, IL13RA2, and single-domain vNAR coupled to IL13RA2 (Pathway Figure Optical Character Recognition, ))
CXCL11, CXCL9, CXCR3, GZMB, IL15RA, SQLE (PMC11045263__F1; Mechanisms underlying enhanced immunotherapy efficacy through exercise (Pathway Figure Optical Character Recognition, ))
SIRT3, SIRT4, SIRT5 (PMC2680180__F1; Mitochondria–A Nexus for Aging, Calorie Restriction, and Sirtuins? (Pathway Figure Optical Character Recognition, ))
AR, CFTR (PMC2269652__F12; Purinoceptor-coupled Cl− channels in mouse heart: a novel, alternative pathway for CFTR regulation (Pathway Figure Optical Character Recognition, ))
CD4, HK2, LDHA, PDPK1, SGK1 (PMC11214488__F8; GSK2334470 attenuates high salt-exacerbated rheumatoid arthritis progression by restoring Th17/Treg homeostasis (Pathway Figure Optical Character Recognition, ))
AQP3, AQP5, CTNNB1, PKP2 (PMC11215460__F1; Overexpression of Plakophilin2 Mitigates Capillary Leak Syndrome in Severe Acute Pancreatitis by Activating the p38/MAPK Signaling Pathway (Pathway Figure Optical Character Recognition, ))
CASP3, CASP9, CCNA2, CDC25C, CDK2 (PMC10532319__F7; Isolinderalactone Induces Apoptosis, Autophagy, Cell Cycle Arrest and MAPK Activation through ROS–Mediated Signaling in Colorectal Cancer Cell Lines (Pathway Figure Optical Character Recognition, ))
ACSL4, CGAS, CXCL10, GPX4, SLC7A11 (PMC11077368__F11; Schematic diagram explains the mechanism underlying by which SP protects against colitis (Pathway Figure Optical Character Recognition, ))
APC, CASK, CAT, ELK1, ILK, LEF1 (PMC2198843__F1; Adhesion regulation of nucleocytoplasmic trafficking of signaling molecules (Pathway Figure Optical Character Recognition, ))
EIF4E, MTOR, RELA (PMC1939900__F6; Different signaling pathway mediated by A3(IV)NC1 (Pathway Figure Optical Character Recognition, ))
MYD88, SMAD2, SMAD3 (PMC11313500__F2; Molecular pathway mechanisms of cytokines and chemokines associated with inflammation for the progression of pulmonary hypertension (Pathway Figure Optical Character Recognition, ))
SMAD2, SMAD3, SMAD4, SMAD7, TGFBR1 (PMC2796203__F2; Targeting the Transforming Growth FactorB Signaling Pathway in Human Cancer (Pathway Figure Optical Character Recognition, ))
BRAF, GRB2, MTOR (PMC10779188__F1; BRAF signaling pathway and targeted therapies in the BRAF pathway (Pathway Figure Optical Character Recognition, ))
ABCB10, ABCB6, ABCB7, CPO, FECH, UROD (PMC3079059__F1; Control of intracellular heme levels: Heme transporters and Heme oxygenases (Pathway Figure Optical Character Recognition, ))
BAD, CCND1, ELK1, JUN (PMC2586335__F1; Ras signalling pathways (Pathway Figure Optical Character Recognition, ))
GPX4, MTOR, RIPK1, RIPK3 (PMC10879038__F4; Programmed endothelial cell death pathways (Pathway Figure Optical Character Recognition, ))
ACSL4, GPX4, KEAP1, LOX, LPCAT3 (PMC10556387__F1; Neuroprotection targeted to oxidative stress and induced mitochondrial dysfunction and ferroptosis in ischemic stroke (Pathway Figure Optical Character Recognition, ))
CDC42, GMPR, GMPS, IMPDH1, IMPDH2, RHO (PMC10041518__F4; Supraphysiological GTP abundance promotes metastasis through the activation of RHO-family GTPases (Pathway Figure Optical Character Recognition, ))
